Gene set: PMC10377024__F3
Species: Homo sapiens
Database: Harmonizome dataset PFOCR Pathway Figure Associations 2024
Description: Landscape of Genetic Mutations in Appendiceal Cancers (Pathway Figure Optical Character Recognition, )
Study: PMC10377024
Link: https://pfocr.wikipathways.org/figures/PMC10377024__F3.html
Set type: pathway
Association: protein-pathway associations extracted from figures in published literature
Measurement: association by literature curation

Genes (17):
BRAF, EGF, EGFR, ERBB2, FLT3, GNA11, GRB2, HGF, HRAS, KIT, KRAS, MYC, NRAS, PLCG2, RALGDS, RHO, TGFA
